# ZNF827

Organism: Homo sapiens
Source: Enrichr library Enrichr Submissions TF-Gene Coocurrence
Set type: genes that most often occur with a transcription factor in gene lists submitted by users
Resource: http://amp.pharm.mssm.edu/Enrichr

Genes (299):
NAV1, ABLIM1, TET2, PKN1, AUTS2, EPHA4, CALD1, NIBAN1, DAAM1, DNMT3A, CTDSP2, GDF15, TNS3, BMPR2, SEMA6A, SPATS2L, SMARCA2, ID2, TGFBR2, HHAT, PTPRK, BBX, MAP1B, BCL11A, FBXO32,
SOX4, CADPS2, LIMCH1, GADD45B, FOS, JAG1, CCND2, MARCKS, ADNP, BHLHE40, CCN2, NBEA, NFIX, KLF7, FOXP1, FRMD4A, LRIG1, ANKRD11, ID1, PRKCSH, AKAP12, CEMIP2, FGFR1, SATB1, ZNF462,
SVIL, ASAP1, DUSP4, JUNB, CADM1, GPI, ID3, ITPR1, MRTFA, MAGI1, TGFBR3, TP53INP1, ZFHX3, CBLB, ARRDC3, KAT6B, FSCN1, MSI2, SOCS2, DLC1, TRPS1, ANK3, ARHGEF12, DHRS3, PRSS23,
NDRG1, PDE5A, BTG2, TNIK, TNS1, CMIP, EMP1, CRIM1, JARID2, CHD6, ELOVL6, SETBP1, FLNB, UTRN, ZNF608, BACH2, ALCAM, CHD9, IL6ST, PRG2, FOSL2, PIK3R1, NREP, SERPINB8, SAMD4A,
IER3, SLC7A5, SRCAP, RPS6KA2, TNRC6B, KIF26B, ITPKB, CELSR1, CAV1, PLK2, MAP2, ADGRG1, GRB10, MYH10, PBX1, PMEPA1, CAMK2N1, ZMYND8, SLC38A2, NCOA3, BCL9, FOXN3, CHD7, HOOK2, NFIC,
EGR1, PXDN, RAI1, RNF150, ARL4C, BCL6, AFF3, PDE4D, STK39, FNDC3B, VCAN, SLC2A1, KLF9, PHLDB2, ITGA6, INPP4B, AHNAK, SYNE1, MLF2, KMT2A, MAST4, PAM, ITPR3, ADAM19, CREBRF,
ITGB8, NOL4L, DUSP6, IGF1R, TSPAN5, GSE1, SYTL2, TBL1XR1, SLC7A11, FOXO1, PDPK1, POLR1G, TCF7L2, PSD3, BCL2, NFIA, MECOM, CD44, ZNF532, APBB2, JUN, NEDD4L, RORA, PDE4B, TNFAIP3,
PTPRF, ZFP36L2, ITM2C, SORBS2, HIVEP2, HIPK2, MYOF, CXXC5, IRS1, MYC, CDKN1A, HOOK1, KLF12, PIGU, ZMIZ1, TRIO, ZBTB20, BCL9L, ARHGAP32, ETS1, HDAC4, SGK1, NFIB, SPTBN1, EXT1,
AURKB, LHFPL2, PTP4A3, ST3GAL1, DUSP5, FAT1, DOCK10, SLFN5, NR3C2, SESN3, TANC2, TCF4, PTCH1, ABCA1, ROBO1, PHLDA1, MEF2C, IRS2, VAV3, TGFB2, KMT2C, WSB1, MTUS1, ATXN1, ARID1B,
ABCB1, ZEB1, CCND1, NRP1, THBS1, TRIM2, TOX, CDK6, IGFBP5, CDC42EP3, LPAR1, HIVEP3, PALLD, ATP2B4, SMAD3, DPYSL2, TRIB2, KLHL24, ARID1A, DST, SMIM29, ZNF704, SLC38A1, MYLK, RERE,
MACF1, PPP1R9A, SORL1, CEBPD, ETV6, BCL11B, ZNF618, JADE2, TRAF3, ZFP36L1, KDM6B, FN1, COLEC11, NEDD9, MAML2, CARMIL1, DUSP1, FYN, ARID5B, RUNX1, SRGAP1, VEGFA, ENC1, NCOR2, NCOA7,
HDAC9, KLF6, ZNF362, DDIT4, TTYH3, MELTF, TRIB1, CCN1, AAK1, DPYSL3, DDR2, HES1, LAMC1, SCD, BAZ2B, SH3PXD2A, AKAP13, LPP, PDGFC, WDFY3, NAV2, APP, ZHX2, LCOR
